mmu-miR-6983-5p
Mus musculus, DIANA-TarBase v9

Targets supported by HITS-CLIP (20):
Gm20716, Kmt2c, Il6st, Tgfbr2, Hapstr1, Smg8, Ggnbp2, Ccny, Adnp, Tars1, Pip5k1a, Nucb2, Zbtb18, Dnajc16, Slc16a10, Fus, Pdzd8, Dicer1, Slc38a2, Huwe1
